Organism: Canis lupus familiaris
Source: Gene Ontology annotations
Aspect: molecular function
Evidence codes: IBA biological aspect of ancestor; IEA electronic annotation

Genes annotated directly (1):
- NTS (neurotensin): enables, IBA; IEA

Further genes annotated to more specific terms (32):
GNAS, NMU, PRLH, AGRP, CRH, PPY, GAL, EDN2, TAC1, EDN1, QRFP, VIP, LOC119868797, APELA, MRAP2, UCN3, CCKBR, HCRT, EDN3, GHRH, APLN, UCN, GNAO1, TAC4, A0A8I3PE90,
PYY, ASIP, PMCH, NPY, A0A8I3PKQ4, NMB, POMC

GO term: neuropeptide receptor binding
Binding to a neuropeptide receptor.
Identifier: GO:0071855
Parent terms: is a G protein-coupled receptor binding
Child terms with annotated genes: apelin receptor binding (2); bombesin receptor binding (4); cholecystokinin receptor binding (1); galanin receptor binding (2); growth hormone-releasing hormone receptor binding (1); kisspeptin receptor binding (1); melanin-concentrating hormone receptor binding (1); melanocortin receptor binding (5); neurokinin receptor binding (2); neuropeptide Y receptor binding (3); orexigenic neuropeptide QRFP receptor binding (1); prolactin-releasing peptide receptor binding (1); vasoactive intestinal polypeptide receptor binding (1); orexin receptor binding (1); neuromedin U receptor binding (1); corticotropin-releasing hormone receptor binding (5)
